TFIIF-class transcription factor complex binding
Macaca mulatta, Gene Ontology annotations

Binding to a general RNA polymerase II transcription factor belonging to the TFIIF complex, one of the factors involved in formation of the preinitiation complex (PIC) by RNA polymerase II.

Identifier: GO:0001096
Synonyms: TFIIF-class transcription factor binding
Parent terms: is a RNA polymerase II general transcription initiation factor binding
Aspect: molecular function
Evidence codes: IEA electronic annotation

Genes annotated directly (1):
- CTDP1 (CTD phosphatase subunit 1): enables, IEA
